SF3A3 HepG2
Homo sapiens, ENCODE eCLIP, as collected in the RBP Gene Set Collection v1.0

Content: genes whose RNA carries reproducible eCLIP peaks of the protein in the named cell line

Bound RNAs (1231):
A2M, ABCA1, ABCB6, ABCC2, ABCC3, ABCC6, ABCD4, ABCF1, ACAA1, ACADVL, ACAP3, ACAT2, ACBD4, ACIN1, ACLY, ACO2, ACSF2, ACSF3, ACSM3, ACTG1, ACTN1, ACTN4, ACTR1B, ADD1, ADGRG6,
ADRM1, AEN, AFDN, AFMID, AFP, AGRN, AGT, AGXT, AHSA2P, AHSG, AJUBA, AKAP17A, AKAP8, AKAP8L, AKR1C1, AKT1, ALDH18A1, ALDH2, ALDH4A1, ALDOA, AMBP, AMDHD2, AMN, AMPD2, ANAPC5,
ANKHD1, ANKHD1-EIF4EBP3, ANKMY1, ANKRD10, ANKRD11, ANKRD13D, ANKRD17, ANO9, ANPEP, AOPEP, AP1G2, AP2A2, AP3D1, APEH, APMAP, APOA1, APOA2, APOB, APOLD1, APRT, ARAP1, ARFGAP1, ARFGAP2, ARFGEF2, ARFRP1,
ARGLU1, ARHGAP17, ARHGDIA, ARHGEF1, ARHGEF10L, ARHGEF11, ARHGEF16, ARHGEF40, ARHGEF7, ARL6IP4, ARPC4-TTLL3, ARVCF, ASGR1, ASGR2, ASMTL-AS1, ASPSCR1, ASXL1, ATAD3B, ATAT1, ATF4, ATG16L1, ATG4B, ATIC, ATP11A, ATP13A1,
ATP2A1, ATP6V0A1, ATP6V1G2-DDX39B, ATXN2L, AUP1, AURKB, AXIN2, B4GALNT4, BAG6, BAX, BCAM, BCAR1, BCKDK, BCL2L2-PABPN1, BDH1, BMP4, BPIFB2, BRAT1, BRD1, BRD2, BRD3, BRD9, BSDC1, BTBD19, C12orf57,
C1orf159, C20orf204, C2orf42, C2orf72, C3, C4BPB, CA5A, CABIN1, CAD, CALCRL-AS1, CALR, CAMSAP1, CAMSAP3, CAMTA2, CANX, CAPN1, CAPN15, CAPNS1, CARD10, CARS2, CAT, CCDC144NL-AS1, CCDC183, CCDC183-AS1, CCDC200,
CCDC40, CCDC93, CCND1, CCNL1, CCNL2, CD46, CDCA7, CDK16, CDK5RAP3, CDKN1A, CEMIP2, CENPT, CENPV, CEP170B, CEP250, CEP295, CEP43, CERCAM, CERS2, CERS4, CFB, CFI, CFLAR, CHD1L, CHD3,
CHDH, CHKA, CHKB, CHKB-CPT1B, CHRD, CHTF18, CIAO3, CIC, CIRBP, CIZ1, CKAP5, CLASRP, CLCN6, CLCN7, CLEC3B, CLK1, CLK2, CLK3, CLSTN1, CLUH, CLUHP3, CMIP, CNOT1, CNPY3, COASY,
COG4, COL18A1, COL23A1, COL27A1, COL9A3, COLGALT1, COPE, COQ4, CORO7-PAM16, COX4I1, CP, CPNE1, CPSF1, CPT1B, CRLS1, CROCCP3, CS, CSE1L, CSNK1D, CTBP1, CTDSP1, CTDSP2, CTIF, CTNND1, CTSA,
CTTN, CUL7, CWF19L1, CYB5R3, CYC1, CYP2W1, CYP4F12, D2HGDH, DAB2IP, DAPK3, DAZAP1, DBNL, DCAF11, DCAF8, DCTN1, DDB1, DDB2, DDIT4, DDX11, DDX12P, DDX17, DDX39A, DDX39B, DDX42, DDX46,
DDX47, DDX5, DDX56, DECR2, DEF8, DENND4B, DGAT1, DGCR8, DGKD, DGLUCY, DHCR24, DHODH, DHRS2, DHRS3, DHX16, DIDO1, DIP2A, DKK1, DLGAP4, DLST, DMTN, DNAJC11, DNAJC9, DNM2, DNPEP,
DOCK5, DOT1L, DPP3, DVL1, DYNC1H1, DYNC1LI2, E2F4, E4F1, ECHS1, ECI1, EDC4, EEF1A1, EEF1D, EEF2, EEIG1, EEPD1, EFNA1, EFTUD2, EHBP1, EHMT2, EIF1AX, EIF3B, EIF3G, EIF4A2, EIF4B,
EIF6, ELP1, EML4, ENOSF1, ENPP3, ENTPD6, ENTR1, EP400, EPAS1, EPS8L2, ERAL1, ERBB3, ERCC2, ERCC3, ERF, ERGIC3, ERRFI1, ESRP2, ETFB, ETV4, EVL, EWSR1, EXOC3L4, EXOC7, EXOSC7,
F2, F5, FADS1, FANCA, FANCL, FARP1, FASN, FASTK, FASTKD4, FBRSL1, FBXL19, FBXL6, FBXO17, FBXO31, FBXW5, FCGRT, FDPS, FDXR, FGFR3, FGFR4, FGL1, FKBP10, FKBP11, FKBP1A, FLCN,
FLII, FLNA, FLNB, FMO5, FN1, FNBP4, FNDC3B, FOCAD, FOXK2, FOXM1, FOXP4, FRAS1, FREM1, FST, FTCD, FUBP3, FUS, GAA, GABRE, GAK, GALE, GALT, GAMT, GAPDH, GAS5,
GATD1, GBA2, GCN1, GDI1, GDPD5, GET4, GGA1, GGA2, GGCX, GGT7, GIGYF1, GK, GLUD1, GLYCTK, GLYR1, GNAS, GOLGA3, GPAM, GPAT4, GPI, GPR35, GPS1, GPS2, GPT2, GRAMD1A,
GRB7, GREB1, GRHPR, GRINA, GSAP, GSDMD, GSE1, GSKIP, GTF2A1, GTF2H4, GTF2IP7, GTF3C1, GTF3C5, GTPBP6, GUSB, H3-3B, HAAO, HACL2, HARS2, HAUS4, HCFC1, HCG18, HDAC1, HDAC10, HDAC4,
HDAC6, HDAC8, HDLBP, HECTD1, HECTD4, HERPUD1, HES4, HEXD, HGD, HGFAC, HGS, HHEX, HK2, HLF, HNF4A, HNMT, HNRNPA1, HNRNPA2B1, HNRNPAB, HNRNPC, HNRNPDL, HNRNPF, HNRNPH1, HNRNPL, HNRNPU,
HNRNPUL1, HP1BP3, HPN, HPS4, HSD17B7P2, HSF1, HSP90B1, HSPG2, HYAL1, IARS1, ID1, IDH3B, IFT88, IGF2, IGF2BP1, IGF2BP2, IGF2BP3, IGF2R, IGFBP1, IL17RB, IL4R, ILF3, IMPDH2, ING5, INPPL1,
INS-IGF2, INTS1, INTS10, INTS11, IP6K2, IPO4, IRAK1, IRF2BP2, IRF9, IST1, ITGB4, ITIH2, ITIH3, ITPA, ITPR2, IVNS1ABP, KANK1, KANSL1, KAT2A, KDM3A, KHDC4, KHDRBS1, KHSRP, KIAA0319L, KIAA1217,
KIF18B, KIF1C, KIFC3, KIZ, KLC2, KLC4, KLHL17, KMT2A, KMT2B, KPNA4, KRTCAP2, L3MBTL1, L3MBTL2, LAMA5, LAMB1, LAMB2, LARP4B, LDLR, LENG8, LGALS8, LIMK2, LINC-PINT, LINC00261, LINC00838, LINC00910,
LINC01089, LLGL2, LMBR1L, LMNB2, LPCAT1, LPCAT4, LPIN3, LRP1, LRP5, LRPPRC, LRRC45, LRSAM1, LSM14B, LSS, LTAP1, LTBP3, LUC7L3, LZTS2, MADD, MAMDC2-AS1, MAMDC4, MAN2C1, MAP2K3, MAP4K3-DT, MAP4K4,
MAPK12, MAPK8IP3, MAT2A, MATR3, MAU2, MBNL2, MCF2L, MCM3, MCM3AP, MCM7, MCRIP2, MED24, METTL17, METTL22, METTL26, MFSD11, MGAT1, MGAT4B, MIA2, MIB2, MICAL1, MIDN, MINK1, MIR1229, MIR3064,
MIR3609, MIR4517, MIR4726, MIR6772, MIR6787, MIR6824, MIR6837, MIR6859-4, MIR6872, MIR7111, MKNK2, MKS1, MLLT6, MLXIPL, MNMIP1, MOV10, MPHOSPH10, MPV17, MROH1, MRPL12, MRPL27, MRPL38, MRPL52, MRPS15, MRPS26,
MSI2, MST1, MST1P2, MSTO1, MSTO2P, MTA1, MTG1, MTHFD1, MTSS2, MTX2, MVD, MXD3, MYO19, MYO1D, MYO9B, MYRF, NAALADL1, NADK, NADSYN1, NAP1L4, NARF, NAT9, NAXD, NCAPD2, NCAPG,
NCAPG2, NCKIPSD, NCLN, NCOA3, NDRG1, NDRG2, NDST1, NECAB3, NEDD4L, NEK8, NELFCD, NFATC2IP, NHERF1, NHERF2, NIBAN2, NINL, NISCH, NKD1, NKTR, NLGN2, NME4, NMT1, NOC2L, NONO, NOP53,
NOP56, NOTUM, NPAS2, NPC1, NPEPL1, NPIPB14P, NPLOC4, NR5A1, NSD2, NSFL1C, NSMF, NSUN2, NSUN6, NT5C, NUCLEOLIN, NUMA1, NUP85, NXF1, OAZ1, ODF2, OGA, OGFR, OSBPL2, OSBPL3, OSBPL7,
P2RY11, P3H1, P3H4, P4HB, PABPC1L, PABPC4, PABPN1, PACS2, PAH, PAM16, PAN2, PANK4, PAXX, PBX2, PC, PCBP1-AS1, PCBP2, PCED1A, PCGF3, PCNX3, PCSK6, PCSK9, PCYT2, PDCD6, PDCD6-AHRR,
PDIA5, PDK1, PDXDC1, PDXDC2P-NPIPB14P, PDXK, PEDS1-UBE2V1, PEG3, PES1, PFAS, PFKFB4, PFKL, PFN1, PGS1, PHB2, PHF1, PHIP, PHKA2, PHKG2, PHLDA1, PHLDB1, PHPT1, PHRF1, PICK1, PIDD1, PIEZO1,
PIGG, PIH1D1, PIK3C2A, PIM3, PIN1, PIP4K2B, PKD1, PKD1P6, PKD1P6-NPIPP1, PKDCC, PKM, PLCG1, PLCXD1, PLEKHJ1, PLK1, PLOD3, PLXNA3, PLXNB1, PLXNB2, PMM2, PNKP, PNN, PNPLA2, POLD1, POLE,
POLR2H, POLR3E, POLRMT, POU2AF1, POU2AF3, PPAN, PPAN-P2RY11, PPIL2, PPP1R8, PPP6R1, PPP6R2, PRAG1, PRC1, PRICKLE4, PRKAA2, PRKAB2, PRKCSH, PRKDC, PRMT1, PRMT5, PROC, PRODH2, PRP4K, PRPF31, PRPF6,
PRPF8, PRPSAP1, PRRC2A, PRSS53, PSMC1, PSME2, PTBP1, PTCD3, PTDSS2, PTK7, PTOV1, PTP4A1, PTPN18, PTPRA, PTPRF, PTPRM, PTPRT, PTTG1IP, PUM1, PURPL, PUS1, PYCR1, PYGB, PYGL, QPCTL,
QPRT, QRICH1, QSOX2, RAB11FIP3, RAB24, RAB30-DT, RAB3D, RAB5C, RAB7A, RABGGTA, RABGGTB, RABL6, RALGAPB, RANBP1, RANBP3, RAP1GAP, RARRES2, RARS2, RBCK1, RBM12, RBM17, RBM25, RBM28, RBM33, RBM39,
RBM5, RBM6, RBP4, RBPMS, RCC1, RCC2, RECQL4, RECQL5, RERE, RETSAT, REXO1, RFLNA, RFNG, RGS3, RHBG, RHOF, RHOT2, RILPL1, RNASET2, RNF126, RNF149, RNF213, RNF31, RNF44, RNPEPL1,
RNU2-16P, RNU2-2, RNU2-23P, RNU2-25P, RNU2-27P, RNU2-29P, RNU2-33P, RNU2-36P, RNU2-37P, RNU2-41P, RNU2-48P, RNU2-4P, RNU2-51P, RNU2-59P, RNU2-5P, RNU2-61P, RNU2-64P, RNU2-68P, RNU2-6P, RNU2-7P, RNU4-1, RNU6-31P, RNU6-6P, RNU6-9, RNU7-1,
ROCK2, RPL10, RPL10A, RPL12, RPL13, RPL13A, RPL18, RPL22, RPL3, RPL31, RPL7L1, RPLP0, RPN2, RPRD1A, RPS12, RPS16, RPS2, RPS21, RPS25, RPS6KA3, RPS8, RPSA, RRBP1, RRP12, RSRC2,
RSRP1, RTEL1, RTEL1-TNFRSF6B, RTKN, RUBCNL, RUSF1, RUVBL1, RXRA, SARS1, SARS2, SAT1, SBF1, SCAP, SCARB1, SCARNA1, SCARNA10, SCARNA12, SCARNA13, SCARNA14, SCARNA16, SCARNA17, SCARNA2, SCARNA21, SCARNA22, SCARNA4,
SCARNA5, SCARNA6, SCARNA7, SCARNA9, SCRIB, SCYL1, SDR39U1, SEC14L1, SEC16A, SEC24C, SEC31A, SEMA3B, SEMA4C, SEMA4G, SEPTIN2, SERGEF, SERINC2, SERPINF1, SERPINF2, SETD5, SETD6, SETDB1, SF1, SF3B1, SF3B3,
SFI1, SFPQ, SFXN1, SFXN2, SH3BP5L, SH3GLB2, SH3PXD2A, SHC1, SHMT2, SIN3B, SIRT7, SKI, SKIC2, SLC11A2, SLC12A4, SLC12A7, SLC13A5, SLC16A3, SLC17A9, SLC20A1, SLC22A23, SLC22A31, SLC23A2, SLC25A10, SLC25A11,
SLC25A33, SLC25A38, SLC26A1, SLC26A6, SLC2A1, SLC2A4RG, SLC35E2B, SLC35H1, SLC38A10, SLC38A2, SLC38A3, SLC38A5, SLC39A5, SLC43A1, SLC47A1, SLC5A6, SLC5A9, SLC6A11, SLC6A8, SLC6A9, SLC7A5, SLC7A6, SLCO4A1, SLX1A, SLX1A-SULT1A3,
SMAD3, SMARCB1, SMC6, SMG5, SMPD4, SMPD4BP, SMYD2, SND1, SNHG1, SNHG10, SNHG14, SNHG17, SNHG20, SNHG22, SNHG29, SNHG3, SNHG4, SNORA11B, SNORA11F, SNORA12, SNORA79, SNORD68, SNORD89, SNRNP70, SNRPA1,
SNTB1, SNX17, SNX5, SORBS3, SORL1, SPATA20, SPG7, SPHK1, SPIDR, SPIRE2, SPTBN1, SQSTM1, SRC, SREBF1, SREBF2, SREK1, SRPK1, SRRM2, SRRT, SRSF1, SRSF11, SRSF2, SRSF6, SS18L1, SSUH2,
STAG3L5P-PVRIG2P-PILRB, STAT2, STK25, STK36, STX16-NPEPL1, STXBP2, SUGP2, SUN1, SYMPK, SYNJ2, SYTL1, TAB3, TAF1C, TAF1D, TAF6, TAFAZZIN, TAOK2, TBC1D4, TBCD, TCF20, TCF25, TCF7L2, TCIRG1, TDP2, TECPR1,
TELO2, TENT4A, TERC, TEX22, TF, TFR2, TGFBI, TGFBR2, THAP7, TIA1, TIAL1, TIMM44, TIMP4, TIPIN, TJP2, TK1, TKFC, TM7SF2, TM9SF4, TMC6, TMCO6, TMED4, TMEM106A, TMEM141, TMEM18,
TMEM181, TMEM184A, TMEM205, TMEM214, TMEM256, TMEM256-PLSCR3, TMEM276, TMEM276-ZFTRAF1, TMEM44, TMEM63A, TMEM94, TNFRSF10B, TNFRSF12A, TNFRSF14, TNPO2, TNRC18, TNRC6A, TNS3, TONSL, TOP3A, TOP3B, TPI1, TPM1, TPR, TRA2A,
TRAF4, TRAP1, TRIM24, TRIM27, TRIM28, TRIM47, TRIOBP, TRMU, TRPC4AP, TRRAP, TSC2, TSPAN4, TTC17, TTC21B, TTC38, TTLL3, TTYH3, TUBG1, TUBG2, TUBGCP2, TUBGCP6, TXLNA, TXNIP, U2, U2AF1L4,
U2SURP, UAP1L1, UBA1, UBALD1, UBAP2L, UBE2G2, UBE2K, UBE2O, UBE2Q2P1, UBE2V1, UBE3C, UBR4, UCKL1, UNC13D, UNC45A, UNK, UQCRC1, UQCRC2, USF2, USP10, USP19, USP31, USP36, UTP6, VARS1,
VCP, VEGFA, VHL, VIL1, VPS13C, VPS25, VPS9D1, VWCE, WARS1, WASH2P, WASH3P, WASH4P, WDFY1, WDFY2, WDR27, WDR43, WDR45B, WDR5, WDR59, WDR6, WDR73, WDR74, WDR81, WDR90, WNK2,
WRAP73, WSB1, WTAP, WWC2, XPO1, XPO6, XRN2, YJEFN3, ZDHHC8, ZFAS1, ZFYVE21, ZGPAT, ZIM2, ZMYM3, ZMYND19, ZMYND8, ZNF207, ZNF276, ZNF3, ZNF316, ZNF337, ZNF362, ZNF420, ZNF512B, ZNF514,
ZNF638, ZNF664, ZNF692, ZNRF3, ZRANB2, ZWINT
